GOCC_NEURON_PROJECTION_TERMINUS
Homo sapiens, MSigDB 2026.2.Hs, GO cellular component

neuron projection terminus

Exact source: GO:0044306

Members (132):
CAD PACSIN1 UNC13B OXT SLC18A1 ADRA2A SLC17A8 MME VTI1A CALB2 RAB3A KCNC4 CNGB1 PRNP KCNAB2 GAD1 TSPOAP1 PTPN9 NPY MOB2 UCN DRD2 SLC1A1 GPER1 TACR3
TPRG1L KCNA1 NTSR1 NMU GRIN1 PIP4K2A NAPA LRRK2 HCN1 SNCG CDH8 KCNA2 SLC18A3 AP1S1 GOT1 SLC4A8 TANC1 AP3D1 CPLX2 CPLX3 KCNC1 BSN SRSF10 ITGA2 MACO1
KCNC3 CPLX4 SLC1A2 ITSN1 ADORA1 TNN SCGN CASR SLC32A1 SEPTIN6 SYP NPFF DMD ROR1 SYT1 USH2A AAK1 ELK1 CPLX1 ATCAY UNC13A SLC4A10 CHRM1 NTS GHRH
PRKN ACTB CALM1 EPHA4 IGSF3 FLRT1 TBC1D24 OPHN1 TPBG SCN9A CRHR2 SLC6A3 ACTG1 UCN3 DLG4 PRSS12 PRRT2 BLOC1S6 PTPRN BTBD8 PENK CALM2 CRHBP BIN1 VAMP2
RAB5A CALB1 SLC8A1 PRKCG GRIK3 SNCB SNCA SCRG1 BAIAP2 UNC13C MICAL1 CALM3 OPRK1 KCNA6 GCH1 CABP4 NAPB FLRT3 MPP4 PRKCB SLC18A2 SLC8A3 SLC8A2 KCNK2 GRIK2
OPRD1 SYNJ1 NOS1 FMR1 KCNC2 GNRH1 NTRK2
